# Macrovascular endothelial cell, Artery

Organism: Mus musculus
Source: CellMarker 2.0
Tissue: Artery
Condition: normal

Marker genes (1):
- Cxcl12 (C-X-C motif chemokine ligand 12): experiment (PMID 32091393)

Papers: Defining the role of pulmonary endothelial cell heterogeneity in the response to acute lung injury. eLife 2020 (PMID 32091393)
